hsa-miR-1273g
Homo sapiens, Harmonizome dataset TargetScan Predicted Nonconserved microRNA Targets

Link: http://www.targetscan.org/cgi-bin/targetscan/vert_70/targetscan.cgi?mirg=hsa-miR-1273g
Set type: microRNA
Association: target gene-microRNA associations predicted using nonconserved miRNA seed sequences
Measurement: association by computational motif search

Genes (331):
PPHLN1, DIPK2B, C1QTNF3, IFT43, LRRC1, ABHD5, MMP2, STOX2, CDH8, COX20, TP53RK, PNPLA8, ARL10, CA13, TOMM5, CYP3A7, PRIM1, DHX36, KRT76, MGAM, WASHC2A, LIPH, DMRT2, SNX30, PLA2G12A,
JAG1, SMC6, FBXO36, MIMS1, NIT1, GOLGA6D, GRIN3A, ELAPOR2, EFEMP1, C22orf23, GSTM1, SETD3, PIK3R1, GSTM2, NAA11, KHDC4, LIMS2, SEZ6L, KRT34, ACAD9, SH2D4B, ZNF540, GPRC5A, NIPSNAP2, FAM3A,
KCNK6, HLA-DMA, TFDP1, CREM, ITGA1, DLC1, BCAM, RHBDD1, ARHGEF35, PCDH18, QPRT, SLC13A4, DZANK1, NABP2, EEF1AKMT3, GK5, TBC1D26, KANK4, HSPB8, SKAP1, FCRL3, FUCA1, KBTBD12, SLC35A4, UNG,
NALF1, RUNDC3A, KLHDC10, NPHS2, UBE3A, IKZF3, TARS3, KRTAP2-2, DSG1, PAPPA, SLC25A23, ANO4, CYLC2, LRIG1, GPX3, HADHA, CDH20, ABHD2, HR, GATC, KATNAL2, TMEM212, PROS1, MUC13, RPGRIP1L,
CCNE2, CFAP57, DRD1, INTS7, IL2RA, CCK, TAT, FOXS1, PABIR3, NETO1, ITGB1BP1, PANK3, ORMDL1, DIP2B, SLC36A3, DRAM2, AGFG1, GLDN, OSBPL10, SFTPB, ZNF614, ADGRG6, SPRY3, DAZAP2, C9orf57,
HIF3A, FASTKD2, HDLBP, SIK2, JMJD6, TRPS1, PLEKHG7, MAP3K6, SLC22A15, C19orf84, PAK1, TRPV2, LRRC46, ESYT3, RNF138, PCTP, PRLR, SART3, FOXRED2, THBS3, EPHB1, SOCS3, DHX32, BRD8, GBGT1,
POTEM, LRRFIP2, EXOSC6, POLI, ATXN7L1, ARSJ, SLC4A8, STMN1, WIPF2, ZFY, SRGAP3, OR51E1, NOTCH2NLA, SRPK3, ABRAXAS1, ARHGEF12, SRSF7, PGAP2, DNAJA2, SPATA19, COL25A1, TIGD6, CAMK2D, ZBBX, SNW1,
ERP27, MAPT, KREMEN1, NPC1, GYPE, BAAT, DTX4, SMYD4, CXCL9, COL23A1, TTK, IGF2, TNFSF14, ZNF716, KY, PPP1CB, KCNIP1, CACNB4, CTSO, NR6A1, GUCY1B1, C1orf94, GLRA3, ENO4, AGK,
AMIGO2, CD84, ZNHIT6, PLAAT2, ZMAT4, NEURL1B, GLRX5, TENT5D, SUB1, CDH6, TP73, WDR37, CCBE1, MS4A6A, SPAG1, CENPN, FCGR3A, HAND1, TLR6, DHRSX, TKTL1, RTN1, NCSTN, CEP57, RPS6KA1,
RPS6KA6, KLHL5, KIF21B, ARHGAP11A, H2BC18, ETV4, NRIP1, FKBP5, KIAA0232, CAGE1, B3GALT6, ATP11A, ZNF639, FAABTP, PATE2, RPTOR, NCAPH2, LIMS1, SLC39A5, PROC, SEMA3G, NLRP11, PTPRCAP, TMEM47, CIAPIN1,
ING3, MAML3, STPG2, TRIO, DNAI1, SLC16A14, PPARGC1A, SUV39H1, CDC42EP4, FLRT2, TFF3, ABLIM2, GTPBP10, AGPS, CD200R1L, TMC8, PITPNB, NLGN4X, NLGN4Y, ASAP3, MSL3, PTPN2, APOD, TIGIT, DTNA,
GAREM2, RHEX, GRAMD2A, SMU1, ST7L, WDR93, ALDH1B1, RDH8, ZNF497, RBM25, MVB12B, PKHD1, POLR3H, UQCC3, C9orf72, BRINP2, NEK8, RIPOR3, CELF2, TTC39A, PPL, EDEM3, PITPNM2, SORCS3, NDUFA2,
HSPB1, BMPR1A, CACNG8, ANAPC13, SEMA4D, CHD9, C10orf88, CLEC16A, RPH3A, IL25, SOHLH2, PRSS23, MYLK4, SLC2A1, PRMT2, SLAMF6, PPM1E, UBQLN3, ERVFRD-1, CCDC13, RPS27A, MBD4, GRB10, CLIC5, KRTAP5-10,
EGFL8, F13A1, CRISP1, CCNI2, IPPK, CCDC169-SOHLH2
